Organism: Homo sapiens
Source: Enrichr library Rummagene transcription factors
Set type: gene sets mined from supplementary tables of open-access papers
Resource: https://rummagene.com/

Genes (21):
ADCY2, BCHE, CCL27, CD207, CDHR1, CLDN8, DCT, FABP7, FCGBP, HLA-DQB1, HLA-DQB2, KRT33A, LGR5, PAMR1, PCP4, PHYHIP, PIK3C2G, SCGB2A1, SCGB2A2, TSPAN8, WIF1

Gene list: PMC3858414-NIHMS492171-supplement-1.pdf-59-TFAP2B TFAP2B
Study: PMC3858414
